Gene list: NCIH1341
Species: Homo sapiens
Database: Harmonizome dataset CCLE Cell Line Gene Expression Profiles
Description: disease: carcinoma; small cell lung cancer (lung primary) (Cell Line Ontology, CLO_0007988)
Set type: cell line
Association: gene-cell line associations by differential expression of gene across cell lines
Measurement: gene expression by microarray

High expression (258):
ADCY10 TP53AIP1 TP73 OSCP1 ENO1 SHISA7 MIER1 LOC100506236 VAV3 LOC100128239 SCN4B MICOS10 GCK HOXD10 INSYN1 CNTN4 KRT85 KCNK7 KRT75 SNX13 CLEC1A CCL8 CDH22 TREM2 POU4F3
RFPL1S ACTL6B ENOX1 HSD17B3 EIF2B3 BMP5 MAP3K6 CDK20 DKFZP586I1420 UTS2B CROCCP2 SPARCL1 RASL11B NEFH LKAAEAR1 DNAI4 CPLX3 ESRRG IGSF9 EFCAB7 TBC1D25 MIR497HG EYA1 SOX18 REEP1
GTF2I FOXRED2 PTN DLEU1 PRRT2 WDR13 HR ANOS1 TRIM67 OLFM1 PGBD5 POU3F1 DIRC3 LOC100507564 MYT1L TMEM74 FGFBP2 EXOSC10 ACAP3 LMO1 IPO13 LYG2 LOC100506289 KRT32 MAPRE3
ZNF436 ANKRD29 ZDHHC1 TBATA FOXN1 MFN2 SLC18A3 EGFL6 CACNG2 SMAD5-AS1 TMEM63C TRAC SYN1 NRXN1 CHI3L1 PRPH VN1R2 WDR25 SESN3 GABRR1 SLC5A7 KIF2C CACNA2D2 EBF3 CLDN19
CROCC FOXB1 LOC100506895 ATP2B2 PRAC1 EXOC4 HDAC9 C2orf80 YTHDF2 STON2 LRP1B MGC24103 USH2A SCN1A MAFB RFC2 SH2D6 EMC2 MPHOSPH10 DISP2 BOC FBXO25 LOC441204 AHCYL2 SEZ6
LCLAT1 CFAP58 EGFLAM PSMG3 AP4M1 SUGT1 SEMA3F LOC100506388 OLFM4 MAPK8IP2 HOXD11 RUNDC3B LSMEM1 FBXO42 PSMA2 PAFAH1B3 ATP2B3 VSTM2L SMC1A TEX26-AS1 LTB4R SYNGR4 HLF PCBP3 SULT1E1
ZNF770 FBXL15 PBK COA7 ADCYAP1R1 ENY2 MINAR1 RIMS3 DAPL1 POP1 KCNJ3 CAMKV PCSK1 THADA CRABP1 CHST1 HOXD8 MAGI3 KCNH2 ARC PTGDR CLCA2 MIR9-2HG HOXD9 SYBU
HADHB FAM120C FAF1 SYT2 IGFL1 OR1A2 GPM6A NPW PPFIA4 ZNF630 TSIX COXFA4L2 SERPINB4 HSPA12A HSPB3 MTMR9 OR10C1 GABRB2 CRTAC1 IRF2BPL SNCAIP CACNA1G LAPTM4B ZNF584 NEUROD2
RAB40C DDX1 TRAJ41 MEIS2 ADRA2A VAT1L CA11 CABP7 CTXN3 MAPK8IP1 DLX3 GPR88 ZNF596 CEP85 DPP6 RIPPLY2 CENPF NFE2L2 LY6H SLC47A2 ZDHHC22 DLX4 MSRA PRAC2 TOGARAM2
TMEM145 AA06 MPP3 REEP4 ATXN7L2 FAM13C TRIM9 COLEC11 SLC26A7 PARK7 CENPW A2M CPB1 P2RY1 LRIG3 MAN1C1 ISM1 BNC2 NEURL1B HPCA CLDN17 FBLN1 MED27 SLC2A5 WDR35
KLHDC8B MTUS1 GDAP1 NKX2-5 GABRD ARHGAP25 JAG2 GSX2

Low expression (183):
RNMT, DECR1, H1-2, CRTAM, GPHB5, CHMP1B, H4C3, NEMP2, NAPG, SLC35D1, ZCCHC12, NEIL3, SMPD2, NRBF2, DTX3L, PSMG2, HLA-DQA1, GRIK1-AS1, MYL12B, PSG1, CTNNA2, LIMD1, DYRK4, RASSF3, CHMP1A,
TMEM39A, RBM41, PCDHB15, LOC400099, CFLAR, CR1L, RALBP1, BEST3, MC3R, FAM238C, SPRR1A, SYNPO2L, LOC100506530, PAGE4, OR8D1, GOLPH3, KRT76, CRYBA4, HSD3B2, PPP4R1, TP53TG5, CITED2, HYLS1, SLC17A1, HMGA1P4,
MIMS1, CNOT11, SERPINF2, SEC24D, CRADD, UNC79, HTATIP2, TWSG1, PDPR, TRDV3, ASGR2, VAPA, LPAL2, INSIG1, SYT9, FSCN3, TIMM23, DOCK6, MUC17, IGF2BP2-AS1, INPPL1, SERPINA12, SLC6A5, CANT1, CCR8,
LGALS8, LOC643923, MLEC, ADAMTS6, OR14J1, MON1B, TAS2R38, LINC00901, SLC38A10, ZDHHC5, CGA, TP53I3, ADH1C, HOXD12, NOBOX, SERPINA7, CDK17, OR4D1, PARP9, CCSER1, PHKA1-AS1, UTRN, GCA, MSL1, TMEM123,
SIGLEC17P, H3C1, SPINK2, COQ10B, NATD1, PHF11, NUDT22, RBMY2FP, KIN, RAB20, KRT77, SLC33A1, ADH1B, S100A10, RFESD, FXYD4, ACTL9, CANX, CIROZ, LRRC3, COG1, BOLL, PRDM14, GABRG1, GOLT1B,
WAPL, KBTBD7, ARMCX4, TNFRSF10C, USP14, ELOVL6, A2ML1, LOC145845, TMEM170A, SNX33, SMCO4, LOC100506431, PSME3IP1, RBM12B, CHRM2, NMI, ACO1, MARCHF3, TTLL2, TOPORS, CYTIP, KRTAP1-5, KRT33B, NPY1R, WFDC12,
CYP2C18, ARHGAP36, C2CD2, B4GALT4, C11orf40, SLC39A11, NIP7, RFWD3, ALPK1, CYTH1, AAA1, CCDC91, NLK, ITPRID1, FYCO1, MARCHF8, HSPA12B, HTN3, SERPINB10, RNF7, LASP1, OLIG3, IKBKE, ZNF419, NRDE2,
ATP1B3, SEC62, RIMS1, FGA, ABI1, NAP1L2, TRIM68, NEUROG1
